microRNA set: GO0048617 embryonic foregut morphogenesis
Species: Rattus norvegicus
Database: miEAA, miRWalk GO mature

microRNAs (2):
rno-miR-1-3p, rno-miR-23b-3p
